L-tyrosine biosynthetic process
Mus musculus, Gene Ontology annotations

The chemical reactions and pathways resulting in the formation of tyrosine, an aromatic amino acid, 2-amino-3-(4-hydroxyphenyl)propanoic acid.

Identifier: GO:0006571
Synonyms: tyrosine anabolism; tyrosine biosynthesis; tyrosine formation; tyrosine synthesis
Parent terms: is a aromatic amino acid biosynthetic process; is a erythrose 4-phosphate/phosphoenolpyruvate family amino acid biosynthetic process
Aspect: biological process
Evidence codes: IBA biological aspect of ancestor; IEA electronic annotation; ISO sequence orthology

Genes annotated directly (3):
- Pcbd1 (pterin 4 alpha carbinolamine dehydratase/dimerization cofactor of hepatocyte nuclear factor 1 alpha (TCF1) 1): involved in, IEA
- Pah (phenylalanine hydroxylase): involved in, IBA; ISO
- Pcbd2 (pterin 4 alpha carbinolamine dehydratase/dimerization cofactor of hepatocyte nuclear factor 1 alpha (TCF1) 2): involved in, IEA
